Organism: Mus musculus
Source: DIANA-TarBase v9

Targets supported by HITS-CLIP (8):
- Cad (carbamoyl-phosphate synthetase 2, aspartate transcarbamylase, and dihydroorotase)
- Nfyb (nuclear transcription factor-Y beta)
- Txnip (thioredoxin interacting protein)
- Cltc (clathrin heavy chain)
- Prkaa1 (protein kinase, AMP-activated, alpha 1 catalytic subunit)
- Naa50 (N(alpha)-acetyltransferase 50, NatE catalytic subunit)
- Kat6a (K(lysine) acetyltransferase 6A)
- Rragd (Ras-related GTP binding D)

microRNA: mmu-miR-291a-3p
